Relations of Homo sapiens SLC22A9 in curated interaction databases, through Pathway Commons

SLC22A9 interacts with ABCA2 (BioGRID) [PMID 33961781]; ABCB8 (BioGRID) [PMID 33961781]; ACAD10 (BioGRID) [PMID 33961781]; ACSL1 (BioGRID) [PMID 33961781]; ACSL4 (BioGRID) [PMID 33961781]; ALG10 (IntAct/BioGRID) [PMID 28514442, 33961781]; ALG6 (BioGRID) [PMID 33961781]; ALG8 (IntAct/BioGRID) [PMID 28514442]; APOB (IntAct/BioGRID) [PMID 28514442]; ARL6IP5 (IntAct/BioGRID) [PMID 28514442]; ARV1 (IntAct/BioGRID) [PMID 28514442, 33961781]; ATP1A3 (BioGRID) [PMID 33961781]; ATP9A (IntAct/BioGRID) [PMID 28514442, 33961781]; B3GAT3 (IntAct/BioGRID) [PMID 28514442, 33961781]; BIRC6 (BioGRID) [PMID 33961781]; CAV1 (IntAct/BioGRID) [PMID 28514442, 33961781]; CDS1 (IntAct/BioGRID) [PMID 28514442, 33961781]; CERS6 (BioGRID) [PMID 33961781]; CHPT1 (IntAct/BioGRID) [PMID 28514442, 33961781]; CIB1 (BioGRID) [PMID 33961781]; CLGN (BioGRID) [PMID 33961781]; CLN3 (BioGRID) [PMID 33961781]; CNNM3 (BioGRID) [PMID 33961781]; DHRS7B (BioGRID) [PMID 33961781]; DPY19L1 (IntAct/BioGRID) [PMID 28514442, 33961781].
SLC22A9 interacts with DSG4 (IntAct/BioGRID) [PMID 28514442, 33961781]; ELOVL2 (IntAct/BioGRID) [PMID 28514442, 33961781]; ELOVL5 (IntAct/BioGRID) [PMID 28514442, 33961781]; EXTL2 (IntAct/BioGRID) [PMID 28514442]; EXTL3 (BioGRID) [PMID 33961781]; FAM8A1 (BioGRID) [PMID 33961781]; FITM2 (IntAct/BioGRID) [PMID 28514442, 33961781]; FLVCR1 (IntAct/BioGRID) [PMID 28514442, 33961781]; GET1 (IntAct/BioGRID) [PMID 28514442, 33961781]; GGCX (BioGRID) [PMID 33961781]; GHITM (IntAct/BioGRID) [PMID 28514442, 33961781]; GPR89A (IntAct/BioGRID) [PMID 28514442, 33961781]; GPR89B (BioGRID) [PMID 28514442, 33961781]; GPX8 (BioGRID) [PMID 33961781]; INPPL1 (IntAct/BioGRID) [PMID 28514442, 33961781]; ITGA7 (BioGRID) [PMID 33961781]; KDELR3 (IntAct/BioGRID) [PMID 28514442]; LMBR1 (IntAct/BioGRID) [PMID 28514442, 33961781]; LMF1 (BioGRID) [PMID 33961781]; LMF2 (BioGRID) [PMID 33961781]; LPCAT2 (BioGRID) [PMID 33961781]; MAGT1 (BioGRID) [PMID 33961781]; MANEA (BioGRID) [PMID 33961781]; MANEAL (IntAct/BioGRID) [PMID 28514442, 33961781]; MBOAT7 (IntAct/BioGRID) [PMID 28514442, 33961781].
SLC22A9 interacts with MFSD12 (IntAct/BioGRID) [PMID 28514442, 33961781]; MFSD3 (BioGRID) [PMID 33961781]; MFSD5 (IntAct/BioGRID) [PMID 28514442, 33961781]; MFSD8 (IntAct/BioGRID) [PMID 28514442, 33961781]; MT-CO1 (IntAct/BioGRID) [PMID 28514442, 33961781]; MTCH1 (BioGRID) [PMID 33961781]; MTX3 (IntAct/BioGRID) [PMID 28514442, 33961781]; NDUFB3 (IntAct/BioGRID) [PMID 28514442]; NHERF1 (HPRD) [PMID 15553237]; NHERF2 (HPRD) [PMID 15553237]; NHERF4 (HPRD) [PMID 15553237]; ORMDL1 (IntAct/BioGRID) [PMID 28514442]; ORMDL2 (IntAct/BioGRID) [PMID 28514442, 33961781]; ORMDL3 (IntAct/BioGRID) [PMID 28514442]; PIGN (BioGRID) [PMID 33961781]; PIGW (IntAct/BioGRID) [PMID 28514442, 33961781]; PISD (BioGRID) [PMID 33961781]; POMGNT1 (BioGRID) [PMID 33961781]; RAB4A (IntAct/BioGRID) [PMID 28514442, 33961781]; RAB5IF (IntAct/BioGRID) [PMID 28514442, 33961781]; ROR2 (BioGRID) [PMID 33961781]; RPN2 (BioGRID) [PMID 33961781]; RUSF1 (BioGRID) [PMID 33961781]; SACM1L (IntAct/BioGRID) [PMID 28514442, 33961781]; SC5D (IntAct/BioGRID) [PMID 28514442, 33961781].
SLC22A9 interacts with SCD5 (BioGRID) [PMID 33961781]; SERINC1 (IntAct/BioGRID) [PMID 28514442, 33961781]; SGCB (BioGRID) [PMID 33961781]; SGPP1 (IntAct/BioGRID) [PMID 28514442, 33961781]; SLC16A10 (IntAct/BioGRID) [PMID 28514442, 33961781]; SLC19A2 (IntAct/BioGRID) [PMID 28514442, 33961781]; SLC20A1 (BioGRID) [PMID 33961781]; SLC22A5 (IntAct/BioGRID) [PMID 28514442, 33961781]; SLC25A46 (IntAct/BioGRID) [PMID 28514442]; SLC25A51 (IntAct/BioGRID) [PMID 28514442, 33961781]; SLC26A2 (IntAct/BioGRID) [PMID 28514442]; SLC27A1 (BioGRID) [PMID 33961781]; SLC27A6 (BioGRID) [PMID 33961781]; SLC29A1 (IntAct/BioGRID) [PMID 28514442, 33961781]; SLC35B2 (IntAct/BioGRID) [PMID 28514442, 33961781]; SLC35F5 (IntAct/BioGRID) [PMID 28514442, 33961781]; SLC46A1 (IntAct/BioGRID) [PMID 28514442]; SLC9A6 (IntAct/BioGRID) [PMID 28514442, 33961781]; SORT1 (BioGRID) [PMID 33961781]; SPG7 (BioGRID) [PMID 33961781]; SPPL2B (BioGRID) [PMID 33961781]; SPPL3 (BioGRID) [PMID 33961781]; STT3B (BioGRID) [PMID 33961781]; SURF4 (IntAct/BioGRID) [PMID 28514442, 33961781]; SYNGR2 (IntAct/BioGRID) [PMID 28514442, 33961781].
SLC22A9 interacts with SYVN1 (BioGRID) [PMID 33961781]; TAP1 (BioGRID) [PMID 33961781]; TLCD4 (IntAct/BioGRID) [PMID 28514442, 33961781]; TM9SF2 (IntAct/BioGRID) [PMID 28514442, 33961781]; TM9SF4 (BioGRID) [PMID 33961781]; TMEM115 (IntAct/BioGRID) [PMID 28514442, 33961781]; TMEM131L (BioGRID) [PMID 33961781]; TMEM184B (IntAct/BioGRID) [PMID 28514442]; TMEM242 (IntAct/BioGRID) [PMID 28514442, 33961781]; TMEM67 (IntAct/BioGRID) [PMID 28514442, 33961781]; TMEM87A (IntAct/BioGRID) [PMID 28514442, 33961781]; TMPPE (IntAct/BioGRID) [PMID 28514442, 33961781]; TSPAN15 (BioGRID) [PMID 33961781]; TUBB8 (BioGRID) [PMID 33961781]; UBAC2 (BioGRID) [PMID 33961781]; WLS (BioGRID) [PMID 33961781]; YIPF4 (IntAct/BioGRID) [PMID 28514442]; ZDHHC21 (IntAct/BioGRID) [PMID 28514442, 33961781]; ZDHHC6 (IntAct/BioGRID) [PMID 28514442].